Structure: GLRVR
Species: Caenorhabditis elegans
Database: WormBase anatomy annotations
Description: Set of six cells that form a thin cylindrical sheet between pharynx and ring neuropile; no chemical synapses, but gap junctions with muscle arms and RME motor neurons
Identifier: WBbt:0004781
Parent terms: is a GLR

Genes expressed here (12):
- dop-2 (Dopamine receptor 2): WBPaper00060815
- lgc-55 (Ligand-Gated ion Channel): WBPaper00034683
- unc-46 (Lysosome-associated membrane glycoprotein 5): WBPaper00050266
- let-2 (Collagen alpha-2(IV) chain): WBPaper00002813
- mig-6 (Papilin): WBPaper00033006 | enriched, WBPaper00061340
- nep-2 (Neprilysin-2): WBPaper00037677
- ncam-1 (NCAM (neural cell adhesion molecule) homolog): WBPaper00033047
- snf-11 (Transporter): WBPaper00050266
- egl-6 (G-protein coupled receptors family 1 profile domain-containing protein): WBPaper00032201
- emb-9 (Collagen alpha-1(IV) chain): WBPaper00002813
- dig-1 (Mesocentin): WBPaper00028377 | enriched, WBPaper00061340
- fbl-1 (Fibulin-1): WBPaper00026765

Genes expressed here: enriched, WBPaper00061340 (298):
abts-1, acl-12, acs-12, adh-1, adm-2, air-1, air-2, aqp-2, atf-6, attf-4, best-19, C01A2.1, C03A3.1, C05D12.7, C05D9.3, C05G5.5, C08B11.9, C09G4.4, C17H12.5, C26B2.8, C27A7.5, C36A4.10, C36A4.11, C40A11.4, C40A11.6,
C44B12.3, C44B12.9, C44C10.7, C46F2.1, C50F2.7, C50F4.6, C53D5.1, C55A1.6, C55B6.7, C56C10.9, C56G2.5, calu-1, cav-1, ccg-1, cdl-1, ced-8, cgef-1, chdp-1, ckb-2, cogc-8, cope-1, cpd-2, cpf-1, cpi-2, crh-2,
cyd-1, cye-1, D1022.4, D2045.7, del-4, dep-1, dhhc-1, div-1, dnbp-1, dve-1, E02H4.4, eat-20, efl-3, egal-1, egl-18, egl-44, elt-6, epc-1, epic-1, erh-2, eva-1, exc-9, F11D5.5, F13D12.10, F13E9.11,
F17C11.4, F19B10.1, F19B10.10, F26A1.7, F26B1.1, F28F9.2, F28H7.2, F30F8.10, F30F8.9, F31D5.6, F32E10.8, F35B3.7, F36D4.5, F39B2.3, F40A3.4, F40H3.3, F41G4.8, F47B8.2, F52D2.7, F54E7.9, F56A8.5, F58F12.3, fan-1, fbxa-41, fbxb-15,
fbxb-16, fbxb-88, fbxc-51, fbxl-2, fkb-5, fkh-2, fkh-7, flp-10, flp-25, fox-1, fubl-1, gcna-1, gcy-22, gei-18, glb-32, gldi-4, gly-18, gly-20, H01G02.3, hda-2, hil-2, hil-3, hil-5, hil-7, hinf-1,
his-24, hlh-2, hmg-1.2, hnd-1, hot-5, hrpa-1, hst-3.1, htz-1, hyl-2, idpa-2, ify-1, inos-1, ins-18, inx-3, irld-34, K02D3.1, K04H4.5, K05C4.3, K06B9.6, kal-1, kbp-2, klp-19, knl-1, knl-2, lam-1,
lam-3, let-381, let-607, lgc-11, lgc-13, lgc-25, lido-10, lido-11, lido-12, lido-6, lido-8, lido-9, M02B1.3, M03D4.4, M03E7.1, M03E7.2, M106.8, M176.5, madf-8, magi-1, maph-1.3, marc-4, mcp-1, mdt-30, mig-10,
mix-1, miz-1, mnp-1, ncl-1, ndc-80, nep-21, nex-2, nid-1, nssp-35, nssp-57, nssp-84, nte-2, nxt-1, orai-1, pacs-1, phf-10, pif-1, plc-1, pll-1, plr-1, pnk-1, pold-2, polk-1, pqn-75, ptp-3,
ptrn-1, R03E9.2, R13D11.4, ras-1, rba-1, rfc-1, rfc-3, rhgf-1, rig-6, rsa-2, sac-2, sas-5, sax-7, sbp-1, set-1, set-30, sfrp-1, sld-2, smp-1, smp-2, sms-1, sodh-2, spd-2, spig-12, sqv-5,
srgp-1, srh-113, srh-271, srr-3, srx-76, str-94, sup-12, swsn-7, syd-9, T02G6.4, T05H10.4, T07F12.4, T09B4.5, T10B11.8, T10E9.1, T10E9.2, T14B4.9, T22B7.7, T25G12.11, T26C12.3, T27A1.2, T28B8.1, tag-272, tag-275, tbck-1,
tbx-2, tbx-7, tgn-38, tmed-13, tol-1, tor-1, trx-4, tth-1, ttr-21, ttyh-1, uev-1, ugt-24, unc-30, VC27A7L.1, W02B3.4, W03G11.2, W04A8.1, W04H10.1, W04H10.2, W04H10.5, W09H1.4, xbp-1, Y116A8C.3, Y41D4A.4, Y42H9B.3,
Y45G5AM.7, Y46G5A.8, Y54F10BM.12, Y54G9A.9, Y54H5A.2, Y59C2A.1, Y66D12A.13, Y69A2AR.28, Y73F4A.1, Y73F4A.2, Y73F8A.26, Y75B8A.18, Y7A5A.8, zag-1, ZC449.4, ZC449.5, ZC8.6, zen-4, zig-10, zig-8, ZK177.11, ZK380.5, zyg-1
